EPILEPSY, PYRIDOXINE-DEPENDENT
Homo sapiens, DisGeNET, all sources

UMLS: C1849508
Class: Disease or Syndrome

Score 0.3 or more (3):
ALDH7A1 PLPBP SLC13A5

Score below 0.1, mostly text-mined (22):
- GLUL (glutamate-ammonia ligase)
- PRKG1 (protein kinase cGMP-dependent 1)
- COL2A1 (collagen type II alpha 1 chain)
- CRK (CRK proto-oncogene, adaptor protein)
- CRP (C-reactive protein)
- MAPK14 (mitogen-activated protein kinase 14)
- CSTB (cystatin B)
- ERBB2 (erb-b2 receptor tyrosine kinase 2)
- GAD1 (glutamate decarboxylase 1)
- GUCY2C (guanylate cyclase 2C)
- IDH1 (isocitrate dehydrogenase (NADP(+)) 1)
- PPARG (peroxisome proliferator activated receptor gamma)
- MAPK1 (mitogen-activated protein kinase 1)
- STXBP1 (syntaxin binding protein 1)
- VIM (vimentin)
- AIMP2 (aminoacyl tRNA synthetase complex interacting multifunctional protein 2)
- GRAP2 (GRB2 related adaptor protein 2)
- AHSA1 (activator of HSP90 ATPase activity 1)
- TRS-AGA2-3 (tRNA-Ser (anticodon AGA) 2-3)
- RNF19A (ring finger protein 19A, RBR E3 ubiquitin protein ligase)
- POLDIP2 (DNA polymerase delta interacting protein 2)
- PNPO (pyridoxamine 5'-phosphate oxidase)
